Organism: Xenopus tropicalis
Source: Gene Ontology annotations
Aspect: biological process
Evidence codes: ISS sequence or structural similarity

Genes annotated directly (1):
- slc38a2 (solute carrier family 38 member 2): acts upstream of or within, ISS

GO term: L-serine import across plasma membrane
The directed movement of L-serine into a cell.
Identifier: GO:1903812
Synonyms: L-serine import into cell
Parent terms: is a L-serine transport; is a serine import across plasma membrane; is a L-alpha-amino acid transmembrane transport
